Organism: Homo sapiens
Source: miEAA, miRPathDB Reactome mature

microRNAs (40):
- hsa-miR-1199-3p
- hsa-miR-126-3p
- hsa-miR-1268a
- hsa-miR-1268b
- hsa-miR-140-5p
- hsa-miR-143-3p
- hsa-miR-15b-5p
- hsa-miR-1908-3p
- hsa-miR-194-5p
- hsa-miR-200b-3p
- hsa-miR-216b-5p
- hsa-miR-218-1-3p
- hsa-miR-27a-3p
- hsa-miR-31-3p
- hsa-miR-378a-3p
- hsa-miR-424-5p
- hsa-miR-429
- hsa-miR-433-3p
- hsa-miR-4632-3p
- hsa-miR-4643
- hsa-miR-483-3p
- hsa-miR-487a-3p
- hsa-miR-503-5p
- hsa-miR-548b-3p
- hsa-miR-550a-3p
- hsa-miR-585-3p
- hsa-miR-6076
- hsa-miR-615-3p
- hsa-miR-647
- hsa-miR-668-3p
- hsa-miR-6716-5p
- hsa-miR-6797-3p
- hsa-miR-6822-5p
- hsa-miR-6826-5p
- hsa-miR-6842-3p
- hsa-miR-6846-3p
- hsa-miR-6859-3p
- hsa-miR-7109-3p
- hsa-miR-7973
- hsa-miR-9-3p

microRNA set: Signaling by FGFR
